Organism: Mus musculus
Source: Enrichr library MGI Mammalian Phenotype Level 4 2024
Set type: genes associated with a phenotype
Resource: http://www.informatics.jax.org/

Genes (22):
Ank2, Ap1s2, Asap1, Atm, Bscl2, Cby1, Ccdc92, Ccny, Coprs, E2f1, G0s2, Il11, Jup, Lmna, Lpin3, Mir188, Pparg, Ptpn11, Reep1, Sik2, Sik3, Tchp

Set: Abnormal Fat Cell Differentiation MP:0011168
